# protein serine kinase activity (GO:0106310)

Organism: Homo sapiens
Source: miEAA, GO Annotations indirect mature

microRNAs (261):
hsa-miR-887-5p, hsa-miR-4279, hsa-miR-346, hsa-miR-4284, hsa-miR-1185-1-3p, hsa-miR-1270, hsa-miR-548f-3p, hsa-miR-6788-5p, hsa-miR-548au-5p, hsa-miR-6830-5p, hsa-miR-1-3p, hsa-miR-181a-5p, hsa-miR-6765-3p, hsa-miR-942-5p, hsa-miR-4786-3p, hsa-miR-3622a-3p, hsa-miR-26b-5p, hsa-miR-8077, hsa-miR-329-3p, hsa-miR-548j-5p, hsa-miR-101-3p, hsa-miR-522-3p, hsa-miR-6731-5p, hsa-miR-5698, hsa-miR-143-5p,
hsa-miR-548ap-5p, hsa-miR-548i, hsa-miR-548b-5p, hsa-miR-196b-5p, hsa-miR-4768-5p, hsa-miR-877-3p, hsa-miR-548l, hsa-miR-744-5p, hsa-miR-548bb-5p, hsa-miR-6844, hsa-miR-548ay-5p, hsa-miR-125b-5p, hsa-miR-2113, hsa-miR-9-5p, hsa-miR-4683, hsa-miR-24-3p, hsa-miR-212-5p, hsa-miR-122-5p, hsa-miR-224-5p, hsa-miR-409-5p, hsa-miR-7151-3p, hsa-miR-5580-3p, hsa-miR-455-5p, hsa-miR-5692c, hsa-miR-29a-5p,
hsa-miR-335-3p, hsa-miR-3163, hsa-miR-511-3p, hsa-miR-4679, hsa-miR-1271-5p, hsa-miR-564, hsa-miR-30c-1-3p, hsa-miR-224-3p, hsa-miR-3944-5p, hsa-miR-6083, hsa-miR-4789-3p, hsa-miR-8071, hsa-miR-129-1-3p, hsa-miR-3189-3p, hsa-miR-6809-3p, hsa-miR-548aq-5p, hsa-miR-6727-3p, hsa-miR-4796-5p, hsa-miR-3622b-3p, hsa-miR-548k, hsa-miR-615-3p, hsa-miR-603, hsa-miR-504-3p, hsa-miR-5692a, hsa-miR-26a-5p,
hsa-miR-548c-5p, hsa-miR-548ak, hsa-miR-4676-5p, hsa-miR-30c-2-3p, hsa-miR-4465, hsa-miR-4424, hsa-miR-6833-3p, hsa-miR-4722-3p, hsa-miR-6890-3p, hsa-miR-30b-3p, hsa-miR-654-3p, hsa-miR-8057, hsa-miR-8485, hsa-let-7b-5p, hsa-miR-2117, hsa-miR-575, hsa-miR-4789-5p, hsa-miR-548y, hsa-miR-4740-3p, hsa-miR-3157-5p, hsa-miR-99b-5p, hsa-miR-6836-3p, hsa-miR-6845-3p, hsa-miR-3941, hsa-miR-15a-5p,
hsa-miR-486-3p, hsa-miR-4438, hsa-miR-29b-3p, hsa-miR-183-5p, hsa-miR-5693, hsa-miR-6789-3p, hsa-miR-548w, hsa-miR-29a-3p, hsa-miR-6772-3p, hsa-miR-548ad-5p, hsa-miR-5685, hsa-miR-215-5p, hsa-miR-1246, hsa-miR-4643, hsa-miR-3135a, hsa-miR-8085, hsa-miR-6747-3p, hsa-miR-6873-3p, hsa-miR-8064, hsa-miR-548h-5p, hsa-miR-16-5p, hsa-miR-6787-3p, hsa-miR-4659a-3p, hsa-miR-548d-5p, hsa-miR-2276-3p,
hsa-miR-548az-3p, hsa-miR-3606-3p, hsa-let-7b-3p, hsa-miR-410-3p, hsa-miR-26a-1-3p, hsa-miR-30d-3p, hsa-miR-5011-5p, hsa-miR-1277-5p, hsa-miR-182-5p, hsa-miR-27a-3p, hsa-miR-7151-5p, hsa-miR-129-5p, hsa-miR-155-5p, hsa-miR-548av-5p, hsa-miR-5697, hsa-miR-218-5p, hsa-miR-620, hsa-miR-409-3p, hsa-miR-4277, hsa-miR-3689a-3p, hsa-miR-1185-2-3p, hsa-miR-3679-3p, hsa-miR-548g-3p, hsa-miR-195-5p, hsa-miR-362-3p,
hsa-miR-550a-5p, hsa-miR-3165, hsa-let-7a-3p, hsa-miR-98-3p, hsa-miR-4690-3p, hsa-miR-2682-3p, hsa-miR-602, hsa-miR-1207-3p, hsa-miR-30a-3p, hsa-miR-548ar-3p, hsa-miR-148b-3p, hsa-miR-550b-2-5p, hsa-miR-374b-5p, hsa-miR-142-3p, hsa-miR-30e-3p, hsa-miR-1297, hsa-miR-7-5p, hsa-miR-891a-3p, hsa-miR-3065-3p, hsa-miR-769-5p, hsa-miR-548ab, hsa-miR-6778-3p, hsa-miR-383-3p, hsa-miR-369-3p, hsa-miR-34a-5p,
hsa-miR-3689c, hsa-miR-4436b-5p, hsa-miR-125a-5p, hsa-miR-181b-5p, hsa-miR-374a-5p, hsa-miR-513a-3p, hsa-miR-3689f, hsa-miR-548a-5p, hsa-miR-192-5p, hsa-miR-3924, hsa-miR-6779-5p, hsa-miR-452-3p, hsa-miR-203a-3p, hsa-miR-377-3p, hsa-miR-15b-5p, hsa-miR-616-5p, hsa-miR-1910-5p, hsa-miR-5192, hsa-miR-550a-3-5p, hsa-miR-199a-5p, hsa-miR-10a-5p, hsa-miR-548am-5p, hsa-miR-1976, hsa-let-7f-2-3p, hsa-miR-298,
hsa-miR-4448, hsa-miR-4716-5p, hsa-miR-1273h-5p, hsa-miR-8054, hsa-miR-5683, hsa-miR-5680, hsa-miR-548c-3p, hsa-miR-5582-3p, hsa-miR-548a-3p, hsa-miR-4659b-3p, hsa-miR-130b-5p, hsa-miR-92a-3p, hsa-miR-548as-5p, hsa-miR-6878-5p, hsa-miR-3689a-5p, hsa-miR-3152-5p, hsa-miR-181d-5p, hsa-miR-27b-3p, hsa-miR-513c-3p, hsa-miR-425-5p, hsa-miR-3689b-5p, hsa-miR-127-3p, hsa-miR-6880-5p, hsa-miR-96-5p, hsa-miR-1229-3p,
hsa-miR-3689e, hsa-miR-4753-3p, hsa-miR-324-5p, hsa-miR-548e-3p, hsa-miR-335-5p, hsa-miR-181c-5p, hsa-miR-6856-3p, hsa-miR-548ae-5p, hsa-miR-484, hsa-miR-590-3p, hsa-miR-593-5p, hsa-miR-99b-3p, hsa-miR-3689b-3p, hsa-miR-548ar-5p, hsa-miR-126-3p, hsa-miR-4268, hsa-miR-6781-3p, hsa-miR-4682, hsa-miR-1305, hsa-miR-6780a-5p, hsa-miR-1271-3p, hsa-miR-190a-3p, hsa-miR-3652, hsa-miR-501-5p, hsa-miR-548o-5p,
hsa-miR-6499-3p, hsa-miR-4430, hsa-miR-3135b, hsa-miR-3124-3p, hsa-miR-559, hsa-miR-148a-3p, hsa-miR-6875-3p, hsa-let-7f-1-3p, hsa-miR-5692b, hsa-miR-1304-3p, hsa-miR-33a-3p
